Organism: Mus musculus
Source: TFLink, small- and large-scale evidence (part 2 of 2)

Targets, continued:
Med16 Med17 Med18 Med24 Med27 Med28 Med30 Med4 Med6 Med8 Medag Mef2a Mef2c Megf11 Megf6 Megf8 Meiob Meioc Meiosin Meis1 Meis2 Meis3 Men1 Meox2 Mepce
Mertk Met Metrnl Mettl14 Mettl22 Mettl26 Mettl8 Mettl9 Mex3a Mfap3 Mfap3l Mff Mfhas1 Mfn2 Mfsd1 Mfsd11 Mfsd2a Mfsd6 Mgarp Mgat4a Mgat4b Mgat5 Mgll Mgme1 Mgst3
Mia2 Mib2 Mical2 Mid1 Mid2 Mier3 Mindy1 Mipol1 Mis12 Mis18bp1 Misp3 Mitf Mix23 Mixl1 Mkrn1 Mkx Mlh1 Mlkl Mllt3 Mlxip Mlxipl Mmab Mmachc Mmadhc Mmp14
Mmp16 Mmp2 Mmp23 Mmp24 Mmp25 Mmp28 Mmp9 Mms19 Mn1 Mnat1 Mnt Mnx1 Mocos Mocs1 Mogat1 Morc2a Morc3 Morc4 Morf4l1 Morn2 Morn5 Mov10l1 Mpc1 Mpdu1 Mpdz
Mphosph10 Mpi Mpp3 Mpped1 Mpped2 Mpv17l Mrap2 Mras Mrc2 Mroh5 Mroh8 Mrpl11 Mrpl12 Mrpl15 Mrpl18 Mrpl19 Mrpl2 Mrpl22 Mrpl28 Mrpl3 Mrpl32 Mrpl34 Mrpl35 Mrpl40 Mrpl42
Mrpl46 Mrpl47 Mrpl50 Mrpl53 Mrps11 Mrps17 Mrps2 Mrps21 Mrps25 Mrps30 Mrps31 Mrps35 Mrrf Msantd2 Msc Msh2 Msi1 Msrb3 Mst1 Msx1 Msx2 Mt-Cyb Mt2 Mt3 Mta3
Mtap Mtcl2 Mtco2 Mterf4 Mtg1 Mthfd2l Mthfsd Mtif3 Mtln Mtmr10 Mtmr2 Mtnd1 Mtnd2 Mtnd3 Mtnd4 Mtnd4l Mtnd5 Mtnd6 Mtor Mtpap Mtrex Mtus1 Mtus2 Mvb12b Mvk
Mxd4 Mxi1 Mxra7 Mxra8 Myadml2 Myb Mybbp1a Mycbp2 Mycn Mydgf Myef2 Myh10 Myh13 Myl3 Mymx Mynn Myo15a Myo15b Myo5b Myo5c Myo6 Myocd Myrip Myzap Mzf1
N4bp2 N4bp2l1 N4bp2l2 Naa12 Naa16 Naa38 Naaa Nab2 Nabp1 Nabp2 Nadk Nae1 Naglu Nags Nalf1 Nalf2 Nap1l5 Napb Napg Nat8l Nat9 Nav2 Naxe Nbas Nbea
Nbeal2 Nbl1 Nbr1 Ncald Ncam1 Ncam2 Ncapg2 Ncbp2 Ncbp2as2 Ncdn Nckipsd Ncln Ncoa2 Ncoa7 Ncs1 Ndc1 Ndnf Ndrg1 Ndrg4 Ndufa1 Ndufa12 Ndufa13 Ndufa3 Ndufa9 Ndufaf1
Ndufaf5 Ndufb2 Ndufb5 Ndufb8 Ndufc2 Ndufs1 Ndufs2 Ndufs4 Ndufs7 Nebl Necab1 Necab2 Nectin1 Nectin3 Nedd8 Nedd9 Nefh Nefl Negr1 Neil1 Nek11 Nek2 Nek9 Nelfa Nelfe
Nell1 Nell2 Nemf Nemp1 Net1 Neto1 Neu2 Neurl2 Neurog1 Neurog3 Nexmif Nexn Nfasc Nfat5 Nfatc2 Nfatc2ip Nfe2l3 Nfia Nfic Nfil3 Nfix Nfkb2 Nfkbib Nfkbil1 Nfkbiz
Ngb Ngf Ngrn Nhlrc2 Nhsl2 Niban1 Niban3 Nicol1 Nin Nipal1 Nipal2 Nipal4 Nkain2 Nkain3 Nkapl Nkd1 Nkd2 Nkiras1 Nkx1-1 Nkx1-2 Nkx2-1 Nkx2-2 Nkx2-3 Nkx2-4 Nkx2-5
Nkx6-1 Nkx6-2 Nle1 Nlgn1 Nlgn2 Nlk Nlrp6 Nmbr Nme1 Nme5 Nmi Nmnat2 Nmrk1 Nmt1 Nmu Nnat Nob1 Noc2l Nod1 Nol3 Nol4 Nol4l Nop14 Nop2 Nop58
Nos1 Nos1ap Nosip Notum Noxo1 Npas2 Npdc1 Npffr1 Nphs2 Npl Npnt Nppc Npr2 Nprl2 Nptx1 Nptx2 Nptxr Npy Npy1r Npy2r Nr1d1 Nr1h3 Nr2e1 Nr2f1 Nr2f2
Nr2f6 Nr3c2 Nr4a2 Nr4a3 Nr5a1 Nras Nrbp2 Nrg2 Nrg3 Nrg4 Nrip1 Nrip3 Nrk Nrm Nrn1 Nrp1 Nrp2 Nrxn1 Nrxn2 Nrxn3 Nsd2 Nsd3 Nsfl1c Nsg1 Nsl1
Nsmaf Nsmce2 Nsmce4a Nsrp1 Nsun6 Nsun7 Nt5c Nt5c1a Nt5c2 Nt5c3 Nt5dc1 Nt5e Nthl1 Ntm Ntn1 Ntn3 Ntn4 Ntng1 Ntng2 Ntrk1 Ntrk2 Ntrk3 Ntsr1 Nuak1 Nuak2
Nubp1 Nubp2 Nubpl Nucleolin Nudc Nudcd2 Nudt13 Nudt16 Nudt18 Nudt19 Nudt5 Nuf2 Nufip1 Numb Nup153 Nup205 Nup43 Nup50 Nup62cl Nup85 Nutf2 Nxf2 Nxph1 Nxph2 Nxph4
Nxt1 Oaf Oasl1 Oat Oaz2 Obi1 Obsl1 Ocln Odr4 Oga Ogdh Ogfod2 Olfml2b Olig2 Olig3 Onecut1 Onecut2 Onecut3 Opa1 Opcml Ophn1 Oprd1 Or52n4 Orai2 Orc3
Ormdl3 Osbp Osbp2 Osbpl10 Osbpl5 Osbpl6 Oscar Oser1 Osgep Osm Osmr Osr1 Osr2 Ost4 Ostf1 Ostm1 Otp Otub1 Otud4 Otud6b Otud7b Otulin Otulinl Otx1 Ovol1
Ovol2 Oxct2a Oxct2b Oxld1 Oxr1 Oxsm Oxtr P2rx2 P2rx5 P2ry2 P3h2 P3h4 P4ha2 P4ha3 P4htm Pa2g4 Pabpc1 Pacc1 Pacrg Pacsin1 Pacsin3 Pafah2 Pag1 Paics Paip1
Paip2 Pak6 Pakap Palb2 Palld Pals2 Pam Pan2 Pank3 Panx2 Papolb Pappa Paqr4 Paqr5 Paqr7 Paqr8 Paqr9 Pard3b Park7 Parp12 Parp2 Parp8 Parp9 Parva Pask
Patj Pax1 Pax2 Pax3 Pax5 Pax6 Pax7 Pax8 Pax9 Paxbp1 Paxip1 Paxx Pbk Pbx1 Pbx3 Pcbp1 Pcbp3 Pcdh1 Pcdh10 Pcdh11x Pcdh15 Pcdh17 Pcdh18 Pcdh19 Pcdh7
Pcdh8 Pcdh9 Pcdha11 Pcdha3 Pcdhac2 Pcdhga6 Pcdhga7 Pcdhga9 Pcdhgb5 Pcdhgc3 Pced1b Pcgf5 Pcgf6 Pcid2 Pcm1 Pcnx2 Pcnx4 Pcolce2 Pcp4l1 Pcsk4 Pcsk6 Pcx Pcyt1a Pdcd10 Pdcd2l
Pdcl Pde10a Pde11a Pde12 Pde1b Pde1c Pde3b Pde4a Pde4b Pde4d Pde4dip Pde5a Pde6d Pde7a Pde8a Pde8b Pdf Pdgfa Pdgfb Pdgfra Pdia5 Pdik1l Pdk1 Pdlim1 Pdlim2
Pdlim4 Pdpn Pdx1 Pdxdc1 Pdxk Pdzd7 Pdzrn3 Pear1 Pecr Peds1 Peg12 Peli1 Pemt Penk Pex11b Pex19 Pex3 Pex5l Pfas Pfdn4 Pfdn6 Pfkfb2 Pfkfb3 Pfn2 Pgap3
Pgap4 Pgbd1 Pgbd5 Pgf Pglyrp1 Pgm2l1 Pgm5 Phactr1 Phactr2 Phactr3 Phactr4 Phb1 Pheta2 Phf12 Phf13 Phf19 Phf2 Phf20 Phf21b Phf23 Phf24 Phf7 Phip Phka1 Phlda1
Phlda2 Phlda3 Phldb1 Phldb2 Phlpp1 Phospho1 Phox2a Phox2b Phpt1 Phrf1 Phyhip Pianp Pidd1 Pierce2 Piezo1 Piezo2 Pigb Pigf Pigk Pigm Pigq Pigt Pigu Pigx Pigz
Pih1d1 Pik3ap1 Pik3c2a Pik3cd Pik3ip1 Pik3r5 Pim3 Pinx1 Pip4k2a Pip5k1a Pip5k1b Pitpnm1 Pitpnm2 Pitpnm3 Pitx1 Pitx2 Pitx3 Piwil2 Pkdcc Pkdrej Pkia Pkib Pkig Pkn3 Pknox2
Pkp1 Pkp4 Pla2g12a Pla2g12b Pla2g5 Plaat1 Plaat5 Plagl1 Plb1 Plbd2 Plcb1 Plcb2 Plcb4 Plcd1 Plce1 Plcg2 Plch1 Plch2 Plcl1 Plcxd3 Pld1 Pld5 Plec Plekha1 Plekha8
Plekhd1 Plekhg2 Plekhg3 Plekhg4 Plekhg5 Plekhh3 Plekhm2 Plekhm3 Plekho1 Plgrkt Plk2 Plk5 Plp2 Plpp4 Plpp5 Plppr1 Plppr3 Plppr4 Plppr5 Pls1 Pls3 Plscr3 Plvap Plxdc1 Plxdc2
Plxna1 Plxna4 Plxnb1 Plxnc1 Plxnd1 Pm20d2 Pmaip1 Pmp22 Pms2 Pnkd Pnma2 Pnma8b Pnmt Pnpo Pnpt1 Poc1a Poc5 Podn Podxl Podxl2 Pofut2 Pogk Poglut1 Pold3 Poldip3
Pole Pole3 Polg Polk Poln Polr1d Polr2a Polr2i Polr2l Polr3a Polr3b Polr3e Polr3f Polr3g Polr3gl Polrmt Pom121l2 Pon2 Pop7 Popdc1 Popdc3 Por Pou2af3 Pou3f1 Pou3f3
Pou4f1 Pou4f2 Pou4f3 Pou6f1 Ppara Ppargc1b Ppat Ppcdc Ppcs Ppdpf Ppic Ppid Ppil2 Ppil4 Ppil6 Ppl Ppm1e Ppm1f Ppm1g Ppm1h Ppm1l Ppme1 Ppox Ppp1r12b Ppp1r12c
Ppp1r13b Ppp1r14a Ppp1r15b Ppp1r1a Ppp1r1b Ppp1r26 Ppp1r35 Ppp1r37 Ppp1r3b Ppp1r7 Ppp1r8 Ppp1r9b Ppp2r2b Ppp2r2c Ppp2r5a Ppp2r5b Ppp3cb Ppp3cc Ppp4c Ppp4r1 Ppp4r3a Ppp4r3b Ppp6c Ppp6r1 Pprc1
Ppt2 Pradc1 Praf2 Prcc Prcd Prcp Prdm1 Prdm12 Prdm13 Prdm14 Prdm15 Prdm16 Prdm5 Prdm6 Prdm8 Prdx1 Prdx5 Prelid1 Prelid3a Prex1 Prex2 Prickle1 Prickle2 Prim1 Prim2
Prima1 Prkag2 Prkag3 Prkar1b Prkar2b Prkca Prkcb Prkcd Prkce Prkch Prkci Prkcq Prkd3 Prkdc Prkg1 Prkg2 Prkn Prmt5 Prmt6 Prmt7 Prmt8 Prob1 Proc Prodh Prok2
Prom1 Prom2 Proser2 Prox1 Prpf19 Prpf38b Prpf4 Prr12 Prr15 Prr16 Prr18 Prr23a2 Prr36 Prr5l Prrg2 Prrg4 Prrt1 Prrt1b Prrt4 Prrx1 Prrx2 Prss12 Prss16 Prss23 Prss32
Prss45 Prune2 Prxl2a Psd4 Psen2 Psenen Psip1 Psma2 Psma3 Psma4 Psma7 Psma8 Psmb3 Psmb8 Psmb9 Psmc1 Psmc3 Psmd14 Psmd3 Psmd4 Psmd9 Psme3 Psmg2 Psph Psrc1
Pstpip2 Ptch1 Ptchd1 Ptchd1as Ptdss2 Ptf1a Ptger3 Ptger4 Ptgr2 Ptgr3 Ptgs2 Pth1r Pthlh Ptk2b Ptk7 Ptp4a1 Ptp4a2 Ptp4a3 Ptpdc1 Ptpn13 Ptpn14 Ptpn18 Ptpn3 Ptpn5 Ptprb
Ptprd Ptprm Ptprs Ptprt Ptpru Ptprz1 Ptx3 Pum3 Pus1 Pus7l Pusl1 Pvalb Pwp1 Pwwp2a Pwwp2b Pxdc1 Pxdn Pxk Pxmp2 Pygl Pygo1 Pygo2 Pym1 Pyroxd1 Pyy
Qars1 Qdpr Qpctl Qrfpr Qrfprl Qrich1 Qrsl1 Qsox1 Qtgal Qtrt1 Qtrt2 R3hdm1 R3hdm2 Rab10 Rab11a Rab11b Rab11fip2 Rab11fip4 Rab13 Rab15 Rab18 Rab1a Rab1b Rab20 Rab23
Rab29 Rab30 Rab31 Rab32 Rab35 Rab37 Rab3b Rab3c Rab3gap2 Rab3il1 Rab5b Rab5c Rab5if Rab6a Rab6b Rabac1 Rabgap1 Rabgef1 Rabggtb Rabl2 Rabl6 Rad1 Rad18 Rad50 Rad51ap1
Rad51ap2 Rad52 Rad9a Rad9b Raet1e Raf1 Rai1 Rai2 Ralbp1 Ralgapa2 Ramac Ramacl Ramp1 Ramp2 Ranbp1 Ranbp10 Ranbp2 Ranbp3 Ranbp6 Rangap1 Rap1gap Rap1gap2 Rap1gds1 Rapgef1 Rapgef3
Rapgef4 Rarb Rarg Rarres1 Rars2 Rasa1 Rasa2 Rasal3 Rasd1 Rasd2 Rasef Rasgef1b Rasgrf1 Rasgrf2 Rasgrp1 Rasgrp2 Rasip1 Rasl10a Rasl10b Rasl11b Rasl12 Rassf1 Rassf2 Rassf4 Raver2
Rax Rb1 Rbak Rbbp6 Rbck1 Rbfox3 Rbl2 Rbm10 Rbm18 Rbm19 Rbm20 Rbm24 Rbm33 Rbm38 Rbm39 Rbm46 Rbm47 Rbm48 Rbm4b Rbm6 Rbm8a Rbms3 Rbmxl2 Rbp4 Rbpj
Rcan1 Rcbtb2 Rccd1 Rcsd1 Rdh10 Rdh14 Rdh5 Rdm1 Rell1 Reln Relt Rem1 Repin1 Reps2 Rer1 Rere Retreg2 Retsat Rev1 Rexo2 Rfc3 Rfc5 Rfk Rflnb Rft1
Rftn1 Rfx1 Rfx2 Rfx4 Rfx6 Rfxap Rgl1 Rgl2 Rgl3 Rgma Rgmb Rgp1 Rgs10 Rgs11 Rgs17 Rgs19 Rgs2 Rgs20 Rgs3 Rgs6 Rgs7 Rgs8 Rgs9bp Rhbdd1 Rhbdd2
Rhbdd3 Rhbdf2 Rhbdl3 Rhbg Rhcg Rhob Rhobtb1 Rhoc Rhoj Rhot1 Rhpn1 Ric3 Ric8b Rictor Rigi Rimkla Rimklb Rims1 Rims4 Rin3 Riok1 Riox2 Ripk4 Ripor2 Ripply2
Ripply3 Rita1 Rln3 Rmnd5b Rnaseh2a Rnaseh2b Rnaseh2c Rnasek Rnd1 Rnf11 Rnf113a1 Rnf123 Rnf126 Rnf128 Rnf13 Rnf144b Rnf145 Rnf152 Rnf157 Rnf182 Rnf185 Rnf19b Rnf207 Rnf212 Rnf217
Rnf220 Rnf227 Rnf38 Rnf39 Rnf4 Rnf41 Rnf43 Rnf44 Rnf5 Rnf7 Rnf8 Rnft2 Rnh1 Rnpep Rnpepl1 Robo1 Robo2 Robo3 Rora Rorb Rorc Rpap2 Rpgrip1l Rph3a Rpia
Rpl11 Rpl12 Rpl13 Rpl14 Rpl15 Rpl18 Rpl18a Rpl22 Rpl23 Rpl26 Rpl27 Rpl27a Rpl3 Rpl34 Rpl35a Rpl38 Rpl41 Rpl6 Rpl8 Rpl9 Rplp0 Rplp2 Rpn2 Rpp25 Rpp30
Rpp38 Rprd2 Rps10 Rps12 Rps15 Rps15a Rps19 Rps2 Rps20 Rps23 Rps27 Rps27l Rps3 Rps5 Rps6ka1 Rps6ka4 Rps6kb1 Rps7 Rptor Rpusd4 Rragd Rreb1 Rrp1 Rrp15 Rrp1b
Rrp36 Rsad1 Rsbn1 Rspo1 Rspo2 Rspo3 Rspo4 Rsrc1 Rsrc2 Rsrp1 Rtcb Rtel1 Rtl4 Rtl5 Rtn4ip1 Rtn4r Rtn4rl1 Rtn4rl2 Rttn Rubcn Rufy4 Rundc3a Runx1t1 Runx2 Runx3
Rusf1 Rxra Rxrg Ryr3 S100a6 S100pbp S1pr5 Sack1d Sack1f Sack1h Sacm1l Safb Safb2 Samd12 Samd14 Samd4 Samd5 Samd8 Sap30 Sarm1 Sass6 Satb1 Satb2 Saysd1 Sbf1
Sbspon Scaf1 Scara3 Scd1 Scg3 Schip1 Scin Scmh1 Scn1b Scn5a Scn8a Scnm1 Scnn1a Scnn1b Scnn1g Sco1 Scp2 Scrib Scrn3 Scrt2 Sct Scube1 Scube2 Scube3 Sdad1
Sdc1 Sdc2 Sdc3 Sdccag8 Sdf4 Sdha Sdk1 Sdk2 Sec11c Sec22b Sec31b Sec61a1 Sec61a2 Secisbp2l Sel1l Sel1l3 Selenbp1 Selenoh Selenok Selenot Selenov Selenow Sema3a Sema3c Sema3e
Sema3f Sema4c Sema4g Sema5b Sema6a Sema6b Sema6d Senp1 Senp3 Sephs2 Sepsecs Septin1 Septin10 Septin11 Septin2 Septin3 Septin4 Septin9 Serbp1 Serf1 Serf2 Sergef Serinc2 Serp2 Serpine2
Serpini1 Sertad4 Sertm1 Sesn1 Setbp1 Setd1a Setd6 Setd7 Setmar Sez6 Sez6l Sf3a2 Sf3a3 Sf3b2 Sf3b3 Sfi1 Sfmbt1 Sfmbt2 Sfrp1 Sfrp2 Sfswap Sft2d2 Sfxn5 Sgcb Sgcd
Sgce Sgf29 Sgip1 Sgk1 Sgk3 Sgms1 Sgms2 Sgo1 Sgo2 Sgpl1 Sgpp1 Sgsm3 Sh2b3 Sh2d5 Sh3bgrl2 Sh3bp5 Sh3gl2 Sh3rf3 Shank2 Shank3 Sharpin Shb Shc3 Shc4 Shcbp1l
She Shfl Shisa3 Shisa6 Shisa8 Shisa9 Shisal2a Shisal2b Shoc2 Shox2 Shroom1 Shroom3 Siae Sidt1 Sim1 Sim2 Sin3b Sipa1l3 Sir2l1 Sirpa Sirt2 Sirt4 Six1 Six2 Six3
Six4 Six6 Ska2 Ski Skic2 Skic3 Skida1 Skor1 Skor2 Slain1 Slc10a4 Slc10a4-ps Slc11a2 Slc12a2 Slc12a5 Slc12a6 Slc12a8 Slc13a5 Slc15a3 Slc16a11 Slc16a12 Slc16a14 Slc16a2 Slc16a9 Slc17a6
Slc18a3 Slc1a2 Slc1a3 Slc1a6 Slc22a15 Slc22a17 Slc22a21 Slc22a23 Slc22a4 Slc23a4 Slc24a3 Slc24a4 Slc25a19 Slc25a23 Slc25a26 Slc25a28 Slc25a29 Slc25a30 Slc25a31 Slc25a32 Slc25a39 Slc25a4 Slc25a42 Slc25a46 Slc25a48
Slc25a51 Slc27a2 Slc27a4 Slc2a13 Slc2a3 Slc30a2 Slc30a3 Slc30a5 Slc30a7 Slc31a2 Slc32a1 Slc33a1 Slc34a2 Slc35a3 Slc35b2 Slc35b4 Slc35c1 Slc35d1 Slc35d2 Slc35d3 Slc35e2 Slc35f2 Slc38a12 Slc38a6 Slc38a9
Slc39a3 Slc39a8 Slc40a1 Slc41a2 Slc43a1 Slc43a3 Slc45a3 Slc47a1 Slc47a2 Slc4a11 Slc4a1ap Slc4a2 Slc4a3 Slc4a4 Slc5a1 Slc5a5 Slc5a8 Slc60a1 Slc6a15 Slc6a16 Slc6a17 Slc6a2 Slc6a20a Slc6a3 Slc6a4
Slc6a5 Slc6a7 Slc6a9 Slc7a10 Slc7a2 Slc7a4 Slc7a6os Slc7a8 Slc7a9 Slc8a3 Slc9a2 Slc9a3 Slc9a7 Slc9a8 Slc9d1 Slco2a1 Slco3a1 Slco5a1 Slf2 Slfn5 Slfn9 Slirp Slit1 Slit2 Slitrk3
Slitrk5 Slmap Slx4 Smad1 Smad6 Smad7 Smad9 Smagp Smap1 Smarcad1 Smarcal1 Smarcc2 Smarcd2 Smarcd3 Smarce1 Smc1b Smcr8 Smdt1 Smg1 Smg6 Smim13 Smim14 Smim30 Smim33 Smim43
Smim7 Smn1 Smoc2 Smpd2 Smpd3 Smpd4 Smu1 Smyd3 Snai3 Snap91 Snapc2 Snapc3 Snapin Snca Sncaip Sncb Snhg11 Snip1 Snph Snrnp35 Snrnp40 Snrnp70 Snrpa Snrpb Snrpc
Snrpd2 Snrpg Sntb1 Sntg1 Snu13 Snupn Snw1 Snx1 Snx11 Snx12 Snx15 Snx16 Snx17 Snx22 Snx25 Snx27 Snx33 Snx5 Sobp Socs2 Sod2 Sorcs1 Sorcs2 Sorcs3 Sos1
Sowaha Sowahb Sowahd Sox1 Sox11 Sox13 Sox14 Sox17 Sox18 Sox21 Sox5 Sox6 Sox7 Sox8 Sox9 Sp1 Sp140l2 Sp2 Sp3 Sp6 Sp9 Spa17 Spart Spata18 Spata22
Spata3 Spata31e2 Spata32 Spats2l Spcs2 Spdye4b Specc1 Specc1l Speg Sphk1 Sphk2 Spmip7 Spns1 Spo11 Spock1 Spock2 Spock3 Spon1 Spop Spred2 Spring1 Sprn Spry1 Spry4 Spsb1
Spsb3 Spsb4 Sptb Sptbn1 Sptssb Sqor Sra1 Srcap Srd5a2 Srf Srgap2 Srgn Srm Srp68 Srprb Srpx Srr Srrm1 Srrm2 Srrm4 Srrt Srsf1 Srsf2 Srsf6 Ss18
Ssbp2 Ssc4d Ssmem1 Sspo Ssr2 Sstr1 Sstr2 Sstr4 Ssu72 Ssx2ip St13 St18 St3gal2 St3gal4 St3gal6 St6gal1 St6gal2 St6galnac2 St6galnac5 St7 St8sia1 St8sia2 St8sia3 St8sia4 St8sia5
St8sia6 Stac Stag1 Stag3 Stambpl1 Stard10 Stard13 Stat5b Stau1 Stau2 Stbd1 Stc2 Steap2 Stk10 Stk25 Stk26 Stk31 Stk32c Stk33 Stk39 Stn1 Stoml1 Stox2 Stradb Strip2
Stt3b Stx11 Stx12 Stx16 Stx17 Stx18 Stx3 Stx8 Stxbp4 Stxbp5 Stxbp6 Styxl1 Sucla2 Suclg1 Sugp1 Sugp2 Sulf1 Sulf2 Sult4a1 Sult6b1 Sumo2 Sun3 Supt5 Supt7l Susd4
Susd5 Suz12 Sv2b Sv2c Svil Svop Swsap1 Swt1 Syce1 Syce2 Sycp3 Syde1 Syk Sympk Syn2 Syn3 Sync Syndig1 Syndig1l Syne2 Syne3 Syngr2 Synj2 Synpo Synpo2
Sypl2 Sys1 Syt10 Syt12 Syt13 Syt14 Syt15 Syt16 Syt2 Syt3 Syt5 Syt6 Syt7 Szt2 T Tac1 Tacc3 Taco1 Tacr1 Tacstd2 Tada1 Tada2b Taf10 Taf11 Taf1b
Taf3 Taf4 Taf6 Taf6l Tafa2 Tafa5 Tal1 Tal2 Tamalin Tamm41 Tank Taok2 Tap1 Tap2 Tapt1 Tarbp2 Tars1 Tars2 Tatdn3 Tbc1d1 Tbc1d16 Tbc1d2 Tbc1d22a Tbc1d24 Tbc1d8b
Tbcb Tbcd Tbck Tbkbp1 Tbl1xr1 Tbl3 Tbr1 Tbrg1 Tbx1 Tbx15 Tbx18 Tbx2 Tbx20 Tbx21 Tbx3 Tbx4 Tbx5 Tbx6 Tbxas1 Tcam1 Tcea1 Tcerg1 Tcerg1l Tcf12 Tcf15
Tcf24 Tcf3 Tcf4 Tcf7l2 Tcfl5 Tchh Tchp Tcp1 Tcp11 Tcte2 Tdh Tdrd12 Tdrd3 Tdrd5 Tdrd6 Tdrd7 Tdrkh Tdrp Tead3 Tec Tefm Tekt1 Tenm1 Tenm2 Tenm3
Tenm4 Tent4a Tent5a Terf2 Tesc Tesk1 Tet3 Tex12 Tex14 Tex19.1 Tex2 Tfap2b Tfap2c Tfap2d Tfb2m Tfdp1 Tfeb Tgfa Tgfb1 Tgfb2 Tgfb3 Tgfbi Tgfbr1 Tgfbr2 Tgfbr3
Tgfbr3l Tgfbrap1 Tgif2 Tgm2 Thap11 Thap2 Thbs1 Them7 Thoc1 Thoc3 Thoc6 Thrap3 Thrb Thsd1 Thsd7b Thtpa Thumpd1 Thumpd3 Thy1 Thyn1 Tia1 Tial1 Tiam1 Tifa Tigd5
Timm13 Timm21 Timm22 Timm50 Timm9 Timp2 Tiprl Tk1 Tlcd2 Tlcd3a Tlcd4 Tle2 Tle3 Tle4 Tlk2 Tll1 Tll2 Tlx2 Tlx3 Tm6sf1 Tm9sf2 Tm9sf4 Tmbim4 Tmc7 Tmcc1
Tmcc2 Tmcc3 Tmco1 Tmed2 Tmed3 Tmed4 Tmed9 Tmeff2 Tmem100 Tmem109 Tmem11 Tmem114 Tmem115 Tmem117 Tmem121b Tmem126b Tmem127 Tmem129 Tmem131 Tmem132b Tmem132c Tmem132d Tmem132e Tmem135 Tmem145
Tmem147 Tmem150a Tmem150c Tmem151a Tmem154 Tmem158 Tmem160 Tmem161a Tmem163 Tmem164 Tmem168 Tmem169 Tmem171 Tmem175 Tmem176a Tmem176b Tmem178 Tmem178b Tmem179b Tmem183a Tmem19 Tmem196 Tmem198 Tmem200a Tmem200b
Tmem205 Tmem208 Tmem209 Tmem215 Tmem219 Tmem221 Tmem229b Tmem242 Tmem243 Tmem245 Tmem248 Tmem25 Tmem258 Tmem266 Tmem271rt Tmem275 Tmem33 Tmem38a Tmem39b Tmem43 Tmem44 Tmem53 Tmem54 Tmem59l Tmem62
Tmem63a Tmem63b Tmem65 Tmem74b Tmem80 Tmem9 Tmem94 Tmem9b Tmod1 Tmod3 Tmprss12 Tmsb4x Tmtc1 Tmtc3 Tnfaip2 Tnfaip8 Tnfrsf11a Tnfrsf12a Tnfrsf13c Tnfrsf1a Tnfrsf22 Tnfrsf8 Tnfrsf9 Tnfsf9 Tnik
Tnpo2 Tnpo3 Tnrc18 Tnrc6a Tns1 Tob1 Tob2 Tom1l2 Tomm20 Tomm5 Tomm70a Top2b Top3a Top6bl Tor1a Tor1b Tor2a Tox Tox2 Tox3 Tpbg Tpbgl Tpd52l1 Tph1 Tpm1
Tpm2 Tpp2 Tpr Tpra1 Tpst2 Tpt1 Trabd2b Traf2 Traf4 Traf5 Traf6 Trak2 Trank1 Trap1 Trappc10 Trappc13 Trappc2b Trappc2l Trappc6a Trappc8 Trappc9 Trbj2-5 Trbj2-7 Trf Trhde
Triap1 Trim14 Trim15 Trim17 Trim2 Trim23 Trim28 Trim32 Trim36 Trim37 Trim41 Trim44 Trim45 Trim47 Trim59 Trim62 Trim67 Trim7 Trio Triobp Trip10 Trip4 Trmo Trmt1 Trmt10c
Trmt112 Trmt13 Trmt1l Trmt2a Trmt44 Trmt5 Trmt9b Trnp1 Trp53bp2 Trp53i11 Trp53i13 Trp53inp1 Trp73 Trpa1 Trpc1 Trpc3 Trpc4 Trpc4ap Trpc5 Trpm2 Trpm8 Trps1 Trrap Trub2 Tsacc
Tsc2 Tsc22d1 Tsc22d4 Tsen34 Tsfm Tsga10 Tshr Tshz1 Tshz2 Tshz3 Tsku Tsnaxip1 Tspan12 Tspan15 Tspan18 Tspan2 Tspan33 Tspan4 Tspan5 Tspan9 Tspoap1 Tspyl4 Tssc4 Tssk3 Ttbk1
Ttc13 Ttc14 Ttc32 Ttc39a Ttc39c Ttc9 Ttc9c Tti2 Ttk Ttll11 Ttll7 Ttll8 Ttpa Ttpal Ttyh2 Tub Tuba8 Tubb6 Tubd1 Tubg2 Tubgcp2 Tubgcp3 Tubgcp5 Tufm Tulp1
Tulp4 Tusc1 Tut1 Tut7 Tvp23a Twist1 Txlna Txlng Txn2 Txndc15 Txndc16 Txndc17 Txnl4a Tyms Tyw3 Tyw5 Tzmp1 U2af1l4 Uap1l1 Ubac1 Ubap2 Ubash3b Ubc Ube2d1 Ube2e1
Ube2g2 Ube2i Ube2j1 Ube2l6 Ube2m Ube2q2 Ube2ql1 Ube2v2 Ube3c Ube3d Ubfd1 Ubl3 Ubl5 Ubl7 Ubn1 Ubox5 Ubqln1 Ubqln4 Ubr4 Ubtd1 Ubxn1 Uchl3 Uchl5 Uck2 Ucp1
Uevld Ufd1 Ufl1 Ufsp2 Uggt2 Ugp2 Uhrf2 Ulk2 Ulk3 Umps Unc13a Unc13b Unc45b Unc5a Unc5c Unc5d Unc79 Unk Upf1 Upp2 Uqcc2 Uqcc4 Uqcc6 Uqcr10 Uqcrb
Uqcrfs1 Uros Usp1 Usp12 Usp14 Usp2 Usp25 Usp3 Usp30 Usp31 Usp35 Usp37 Usp39 Usp40 Usp42 Usp43 Usp48 Usp49 Usp5 Usp53 Usp9x Uspl1 Ust Utp14b Utp18
Utp25 Utp3 Utp6 Vamp1 Vamp4 Vangl1 Vapa Vapb Vars2 Vash1 Vash2 Vat1l Vav3 Vax1 Vax2 Vcan Vcpip1 Vcpkmt Vdr Vegfa Vgf Vgll2 Vgll4 Vipas39 Vipr1
Vipr2 Virma Vkorc1 Vldlr Vmac Vmn1r88 Vopp1 Vps11 Vps13d Vps26b Vps28 Vps29 Vps33b Vrk1 Vrk2 Vrtn Vsig10 Vstm2a Vstm2b Vstm2l Vstm4 Vta1 Vti1a Vti1b Vwa2
Vwa3b Vwa5b2 Vwa8 Vwc2 Wapl Wars1 Wasf1 Washc1 Washc5 Wbp2 Wbp4 Wdhd1 Wdpcp Wdr12 Wdr18 Wdr25 Wdr43 Wdr45b Wdr46 Wdr47 Wdr5 Wdr59 Wdr72 Wdr90 Wdr93
Wdr95 Wdtc1 Wee1 Wfdc3 Whrn Wif1 Wipf1 Wipf3 Wipi1 Wipi2 Wls Wnk1 Wnk2 Wnk4 Wnt1 Wnt10a Wnt10b Wnt11 Wnt2b Wnt3 Wnt3a Wnt4 Wnt5a Wnt5b Wnt6
Wnt7a Wnt7b Wnt9a Wnt9b Wrnip1 Wscd1 Wscd2 Wtap Wwc1 Wwox Wwp1 Xkr4 Xpc Xpnpep3 Xpot Xrcc2 Xrcc6 Xrra1 Xxylt1 Xylt1 Yaf2 Yars1 Yars2 Ybx2 Ybx3
Yif1b Yjefn3 Ykt6 Ylpm1 Ypel1 Ythdf2 Ywhag Yy1 Zap70 Zar1 Zbed3 Zbtb10 Zbtb16 Zbtb18 Zbtb22 Zbtb26 Zbtb35 Zbtb4 Zbtb42 Zbtb46 Zbtb47 Zbtb6 Zbtb7a Zbtb7b Zbtb7c
Zbtb8a Zc3h12a Zc3h12c Zc3h15 Zc3h18 Zc3h3 Zc3h4 Zc3hav1 Zcchc17 Zcchc2 Zcchc3 Zcchc8 Zcwpw1 Zdhhc14 Zdhhc17 Zdhhc2 Zdhhc21 Zdhhc23 Zdhhc3 Zdhhc6 Zdhhc7 Zdhhc8 Zeb1 Zeb2 Zfand2a
Zfand3 Zfat Zfc3h1 Zfhx3 Zfhx4 Zfp1 Zfp105 Zfp106 Zfp111 Zfp12 Zfp143 Zfp146 Zfp157 Zfp189 Zfp202 Zfp213 Zfp219 Zfp235 Zfp24 Zfp248 Zfp260 Zfp266 Zfp277 Zfp280d Zfp286
Zfp334 Zfp341 Zfp354a Zfp354b Zfp354c Zfp365 Zfp367 Zfp382 Zfp385b Zfp407 Zfp420 Zfp422 Zfp423 Zfp426 Zfp444 Zfp446 Zfp46 Zfp462 Zfp467 Zfp493 Zfp503 Zfp51 Zfp511 Zfp516 Zfp521
Zfp523 Zfp536 Zfp580 Zfp605 Zfp608 Zfp609 Zfp612 Zfp617 Zfp618 Zfp622 Zfp623 Zfp637 Zfp638 Zfp64 Zfp641 Zfp646 Zfp663 Zfp664 Zfp668 Zfp691 Zfp692 Zfp697 Zfp703 Zfp706 Zfp707
Zfp729a Zfp738 Zfp74 Zfp750 Zfp763 Zfp768 Zfp773 Zfp800 Zfp804a Zfp804b Zfp809 Zfp82 Zfp821 Zfp825 Zfp839 Zfp846 Zfp850 Zfp853 Zfp879 Zfp882 Zfp9 Zfp90 Zfp93 Zfp933 Zfp94
Zfp940 Zfp949 Zfp956 Zfp958 Zfp960 Zfp985 Zfp988 Zfp989 Zfpm2 Zfr2 Zfyve1 Zfyve16 Zfyve19 Zfyve28 Zfyve9 Zgrf1 Zhx1 Zhx2 Zic1 Zic4 Zic5 Zim1 Zkscan16 Zkscan17 Zkscan2
Zmat3 Zmat5 Zmiz1 Zmym4 Zmynd12 Zmynd15 Zmynd8 Znhit3 Znhit6 Znrf3 Znrf4 Zpbp2 Zpld2 Zranb3 Zscan10 Zscan12 Zscan2 Zscan20 Zscan22 Zscan26 Zswim3 Zswim4 Zswim6 Zswim8 Zswim9
Zup1 Zw10 Zyx

Transcription factor: Pcgf2 (polycomb group ring finger 2)
